Organism: Caenorhabditis elegans
Source: Alliance of Genome Resources disease annotations
Evidence codes: IEA electronic annotation

Associated genes (32):
- ced-3 (Cell death protein 3 subunit p17): marker via orthology, IEA based on Casp3 (Rno)
- clec-86 (C-type lectin domain-containing protein): marker via orthology, IEA based on Reg3b (Rno)
- cpl-1 (Cathepsin L-like): marker via orthology, IEA based on Ctsl (Rno)
- dct-1 (NIP3 homolog): marker via orthology, IEA based on Bnip3l (Rno)
- egrh-1 (Early growth response factor homolog 1): marker via orthology, IEA based on Egr1 (Rno)
- egrh-2 (C2H2-type domain-containing protein): marker via orthology, IEA based on Egr1 (Rno)
- F11E6.8 (Protein kinase domain-containing protein;Serine-threonine/tyrosine-protein kinase catalytic domain-containing protein): marker via orthology, IEA based on Met (Rno)
- F15E6.6 (Xanthine dehydrogenase): marker via orthology, IEA based on Xdh (Rno)
- gad-3 (putative aldehyde oxidase gad-3): marker via orthology, IEA based on Xdh (Rno)
- hsp-90 (Heat shock protein 90): marker via orthology, IEA based on Hsp90ab1 (Rno)
- lip-1 (Dual specificity protein phosphatase lip-1): marker via orthology, IEA based on Dusp6 (Rno)
- pvf-1 (Platelet-derived growth factor (PDGF) family profile domain-containing protein): marker via orthology, IEA based on PDGFB (Hsa), Pdgfa (Rno)
- rme-2 (EGF-like domain-containing protein): marker via orthology, IEA based on EGF (Hsa)
- ser-1 (G-protein coupled receptors family 1 profile domain-containing protein): implicated via orthology, IEA based on Htr2a (Rno)
- sex-1 (Steroid hormone receptor family member cnr14): implicated via orthology, IEA based on Pparg (Rno)
- srp-2 (Serpin domain-containing protein): implicated via orthology, IEA based on SERPING1 (Hsa)
- srp-6 (Serpin domain-containing protein): implicated via orthology, IEA based on SERPING1 (Hsa) | marker via orthology, IEA based on Serpina1 (Rno)
- srp-7 (Serpin domain-containing protein): implicated via orthology, IEA based on SERPING1 (Hsa) | marker via orthology, IEA based on Serpina1 (Rno)
- srp-8 (Serpin domain-containing protein): implicated via orthology, IEA based on SERPING1 (Hsa) | marker via orthology, IEA based on Serpina1 (Rno)
- suro-1 (Putative carboxypeptidase suro-1): implicated via orthology, IEA based on Cpa1 (Mmu)
- T06A4.1 (Peptidase M14 domain-containing protein;Zinc carboxypeptidase A 1): implicated via orthology, IEA based on Cpa1 (Mmu)
- T06A4.3 (Peptidase M14 domain-containing protein;ShKT domain-containing protein): implicated via orthology, IEA based on Cpa1 (Mmu)
- T15B7.1 (Fibrinogen C-terminal domain-containing protein): marker via orthology, IEA based on Fgb (Rno), Fgg (Rno)
- tkr-2 (G-protein coupled receptors family 1 profile domain-containing protein): implicated via orthology, IEA based on Tacr1 (Rno)
- tol-1 (TIR domain-containing protein): marker via orthology, IEA based on Tlr4 (Rno)
- try-3 (Peptidase S1 domain-containing protein): implicated via orthology, IEA based on PRSS1 (Hsa)
- W01A8.6 (Peptidase M14 domain-containing protein): implicated via orthology, IEA based on Cpa1 (Mmu)
- xdh-1 (xanthine dehydrogenase): marker via orthology, IEA based on Xdh (Rno)
- Y18H1A.9 (Zinc carboxypeptidase A 1): implicated via orthology, IEA based on Cpa1 (Mmu)
- Y38H6C.8 (C-type lectin domain-containing protein): marker via orthology, IEA based on Reg3b (Rno)
- Y59C2A.1 (Peptidase M14 domain-containing protein): implicated via orthology, IEA based on Cpa1 (Mmu)
- ZC434.9 (ShKT domain-containing protein): implicated via orthology, IEA based on Cpa1 (Mmu)

Further genes annotated to more specific terms (64):
argn-1, bec-1, bir-1, bir-2, cah-3, cah-5, cah-6, cbs-1, cbs-2, ced-9, clec-150, clec-178, clec-83, cpr-1, cpr-2, cpr-3, cpr-4, cpr-5, cpr-6, cpr-8, cpr-9, cyp-13A1, cyp-13A10, cyp-13A11, cyp-13A12,
cyp-13A2, cyp-13A3, cyp-13A4, cyp-13A5, cyp-13A6, cyp-13A7, cyp-13A8, cyp-13B1, cyp-13B2, cyp-25A2, F32H5.1, glb-14, glb-34, gss-1, hmg-1.2, hsp-3, hsp-4, kmo-1, kmo-2, let-60, mif-1, ptc-1, ptc-3, sca-1, spat-3,
tra-1, ugt-37, ugt-39, ugt-40, ugt-41, ugt-42, ugt-52, ugt-61, ugt-62, ver-1, ver-3, ver-4, W07B8.4, zmp-5

Disease: pancreatitis
A pancreas disease that is characterized by inflammation of the pancreas.
Identifier: DOID:4989
Synonyms: pancreatitides
Parent terms: is a pancreas disease; is a Inflammation
Child terms with annotated genes: chronic pancreatitis (16); acute pancreatitis (54); alcoholic pancreatitis (11)
